# KIT

Organism: Homo sapiens
Source: miEAA, NPInter mature

microRNAs (19):
- hsa-miR-610
- hsa-miR-449a
- hsa-miR-466
- hsa-miR-193a-3p
- hsa-miR-3151-5p
- hsa-miR-222-3p
- hsa-miR-221-3p
- hsa-miR-193b-3p
- hsa-miR-671-3p
- hsa-miR-1538
- hsa-miR-449b-3p
- hsa-miR-3173-3p
- hsa-miR-338-3p
- hsa-miR-34a-3p
- hsa-miR-1976
- hsa-miR-34c-3p
- hsa-miR-3139
- hsa-miR-505-3p
- hsa-miR-657
